microRNA set: GGAAGGU
Species: Sus scrofa
Database: miEAA, miRBase Seed family mature

microRNAs (1):
ssc-miR-9813-5p
